Organism: Homo sapiens
Source: Harmonizome dataset HMDB Metabolites of Enzymes
Set type: metabolite
Association: protein-metabolite associations by manual literature curation
Measurement: association by literature curation

Genes (34):
MGLL, CEL, CPT1A, LPL, PLB1, MOGAT1, SLC27A1, DGAT2, P4HB, PNPLA4, CPT1B, APOA5, CD36, LIPC, APOA1, LIPF, CES1, LIPE, CPT2, MTTP, LIPG, APOA4, MOGAT3, MOGAT2, PNPLA3,
APOE, APOC3, DGAT1, PNLIPRP1, APOB, LIPA, CETP, PNLIPRP2, PNLIP

Gene list: TG(20:4(5Z,8Z,11Z,14Z)/22:1(13Z)/20:5(5Z,8Z,11Z,14Z,17Z))
Link: http://www.hmdb.ca/metabolites/HMDB54162
